Organism: Homo sapiens
Source: Gene Ontology annotations
Aspect: biological process
Evidence codes: IBA biological aspect of ancestor; IEA electronic annotation; IMP mutant phenotype; ISS sequence or structural similarity

Genes annotated directly (4):
- DCSTAMP (dendrocyte expressed seven transmembrane protein): involved in, ISS; IEA
- ADAM9 (ADAM metallopeptidase domain 9): involved in, IMP PMID:11831872
- TYROBP (transmembrane immune signaling adaptor TYROBP): involved in, IMP PMID:18957693; IBA; IEA
- TREM2 (triggering receptor expressed on myeloid cells 2): involved in, ISS; IEA

GO term: positive regulation of macrophage fusion
Any process that activates or increases the frequency, rate or extent of macrophage fusion.
Identifier: GO:0034241
Parent terms: is a regulation of macrophage fusion; is a positive regulation of syncytium formation by plasma membrane fusion
Regulates: positively regulates macrophage fusion
